Organism: Homo sapiens
Source: Harmonizome dataset TargetScan Predicted Conserved microRNA Targets
Set type: microRNA
Association: target gene-microRNA associations predicted using conserved miRNA seed sequences
Measurement: association by computational motif search

Genes (556):
ACOT13, ZSWIM4, C6orf132, DNAJC14, JADE3, KATNIP, SIGLEC5, TMEM168, CDK17, ZNF512, HNF4G, RPA4, RFX5, CLTC, LURAP1L, ST8SIA3, ZNF281, CYP2S1, DUSP26, PGRMC2, OAZ2, ADAR, VAV3, ERCC6, SLC68A1,
RTN4, KDM4C, ZBTB11, GJA1, BCL2L2, SPEG, TAF4B, YPEL4, MAT2A, MUS81, SCNN1A, CYB5R5, QKI, VAV2, RASSF1, BHLHE41, HIPK2, PI4K2A, BBC3, PDLIM4, LGALSL, WBP11, FIGN, PLEKHA1, SH3BP5L,
KDM7A, SNX20, KCNK6, B4GALT6, UBASH3B, ANK3, LRRC59, ABHD8, CACNB2, KCTD7, IGSF3, HOMER2, TK2, PRICKLE1, LARP1B, ZMYND11, KCTD5, C10orf55, GRIK2, ASB7, ADCYAP1R1, RNF123, PCBP2, SPRY3, NPL,
WDTC1, SYDE2, BRWD1, MED14, RHOBTB2, ANKRD13A, ELAC2, TRIM71, LACTB, HTR4, UBR2, LCOR, ELOVL4, DIRAS2, RMND5A, CX3CL1, MGAT4A, LGI2, ADAM9, GPATCH8, SPMIP8, CSK, RANBP10, STXBP5L, PCTP,
DRAM2, SBNO1, ZSCAN29, RASL10B, RALGPS2, ENPEP, PROX1, SP7, LFNG, PPP4R3A, NEMP1, FUT4, PI4K2B, ATP6V1G1, SCRT2, HMGN2, SEL1L, CHST3, QSOX2, ASB4, BPNT2, FAT4, RIT1, RBAK, RNF222,
INO80D, DUS1L, HCN1, OSBPL9, PLEKHA8, ABCC4, CBLL1, PSTPIP2, UBIAD1, SLC39A9, CNOT2, ZBTB37, MBD1, PPAT, C19orf38, IER3IP1, MFHAS1, DIS3, KNOP1, MIGA1, REEP2, APC, FGFR2, SLC4A10, FUT1,
ST6GALNAC6, DAZAP2, MCL1, TTPA, CECR2, TBC1D8B, ZBTB34, STARD13, GTPBP2, ECE1, WARS1, RBM20, LBH, ZFP62, ZNF12, ARID3A, ZNF793, ATOSB, CNOT6L, RASAL2, SHTN1, SUN1, CYP24A1, GRB10, ZSWIM6,
ENPP1, CCBE1, ANGPT2, CELSR2, PHC2, NEDD9, AMER2, LSM8, MIMS2, ORC2, PPP2CA, ZSWIM5, RBM24, ZDHHC8, CCNJ, HINFP, CPM, RFXANK, MYT1, LIPA, STX6, SLC24A2, CREBRF, FBXW4, GJC1,
HIC2, TSTD2, FOXD2, BACH1, SSTR3, GLS, SCARB1, SLC46A3, SLC26A6, WDR1, LAMA4, GRHL1, TACC2, RAPH1, NIP7, CHRNB2, TNFSF4, ZCCHC8, NAA15, NHSL3, EXTL3, HOXD1, SMG1, SCARA5, KLHL4,
TRIB2, SEMA4D, PLAGL1, SLC4A8, CRB2, EVA1A, ACER2, TMEM132E, GLTP, KLF13, C6orf47, MAP3K1, PRR12, GAB4, ADAMTS14, DUSP6, TOR2A, KLHL6, INTS7, NUMBL, LRRC10B, TAF9B, TBC1D1, KCNN3, PEAK1,
NEU1, SH3TC2, GALNT14, CGN, ACHE, BCAN, RAPGEF5, CPSF6, ARID3B, SIRT5, TSPAN12, NUP210, PUM2, ABHD6, SEPTIN11, SRSF6, SEMA4C, SLC35A4, SVIP, MAP3K11, EFCAB14, RABL6, RND2, GCNT1, DUSP7,
TNFAIP3, ZNF304, RNF144A, HCN3, TDG, SPTB, UBN1, PCSK7, FOXQ1, SLC71A2, ZNF624, NIPAL4, RARG, IRF4, ABTB1, TRIAP1, MAN1B1, DHX33, TMED9, PHF20, TMEM201, LRFN2, RAB6B, DOCK3, PPP1R37,
NRG3, CDK19, GXYLT1, C1orf210, ZNF691, CHTF8, CCNJL, TAF5L, ZNF385A, ZKSCAN5, GFUS, UNC5C, SAMD10, UBR7, USP38, PGP, ESRRG, PPM1H, EBF4, SCN5A, EIF1AD, TSPYL2, POU2F2, TMEM170B, ANPEP,
VPS37B, ARCN1, GAB2, GGA2, LCORL, RABEP2, NGFR, SIRAL2, CACNB3, LONRF2, FAM174B, BMPR1B, TMEM135, CASP2, ZNF236, CDH5, HS6ST1, ATP2B3, SYVN1, FGF14, UCK2, SMAD2, RASSF3, ESRRA, TMPRSS13,
RASGEF1A, TMCC2, ATXN1, NFASC, SUV39H1, GAS2L1, SNX22, USP2, SRRM3, DIRAS1, CAMSAP3, SORT1, TOMM40, VDR, PRKAA2, UBN2, NOL4L, CORO2A, PGCKA1, CLDN12, TAOK1, ST18, RBM38, PIK3CD, CBX7,
TET3, CORO2B, NKAPD1, NCKAP5L, TENT5A, SH2B3, TAFAZZIN, BAK1, KCNIP3, TXNRD1, ARRB1, LHFPL4, KMT5C, IST1, KLF16, TYSND1, SANBR, DPYSL4, CDC42SE1, M6PR, MAP3K13, DNAL4, ZC3H12B, MAP3K3, PPP1R9B,
SMURF1, PCNX1, USP46, NOS1AP, RETREG2, TRIL, SNX18, HOXB3, SETD7, ACACB, PRKCA, SPSB4, CDS2, ADAMTS15, HIF1AN, UBE2G1, LIN28A, NIBAN2, FAM234B, FBXW11, EDEM1, REEP3, SCRT1, PPARA, ADAMTS4,
TMEM120B, SASH1, NRXN1, KDM4B, RGS3, ADCY6, HK2, SLC39A13, HYCC2, FRAS1, PODXL, RAPGEFL1, ZDHHC7, BRSK2, TGOLN2, ANKRD33B, UBE2L3, SEMA4B, LIF, PIK3C2B, ZNF704, SLC6A17, MSI1, TNFRSF1B, BMF,
RAP1GAP2, TLE3, DAGLA, NCAN, CPLX2, FLT1, STAT3, BAG4, YES1, ULK3, OLFML2A, ZNF148, MAP3K2, PTAR1, BAZ2A, HCN4, CPEB4, TET2, LRP4, TMBIM6, TRPS1, MEF2D, GPAT4, KLF3, JADE2,
ZDHHC9, ZNF664, EREG, ATP9A, MOCS1, SLC23A2, CTDSP2, CDR2L, APBA1, ATXN3, SPHK2, ARFGEF3, DTX4, SMAD4, CREB1, ST8SIA4, UBE2R2, CYTH1, YOD1, NAA40, DUSP3, AREL1, VCPIP1, PELI2, MAF,
SLC8A2, ZNF518A, CACNB1, TRAF6, DCP1A, LIN28B, YIPF6, VPS36, PARM1, LRRC8B, RAB3D, ZBTB43, ELL, IKZF4, KLHL24, SESTD1, IPMK, FNDC3B, RYBP, KCNA1, ZNRF3, PRTG, SNTB2, SH2D5, RORA,
EAF1, JMY, ACVR1C, RAB22A, ZBTB38, ZBTB4, E2F3, KCNK10, PACSIN1, MAPK1IP1L, LYPD6, FOXN3, PDK3, ELAVL1, ETS1, LPP, POU2F1, ETV6, APLN, SCN4B, SGPL1, MIDEAS, SP1, NIPA1, MXD4,
NFIB, TSPAN14, SCN2B, ZNF395, E2F2, BCL2

Gene list: hsa-miR-4732-3p
Link: http://www.targetscan.org/cgi-bin/targetscan/vert_70/targetscan.cgi?mirg=hsa-miR-4732-3p
